Organism: Rattus norvegicus
Source: Alliance of Genome Resources disease annotations
Evidence codes: IEA electronic annotation

Associated genes (1):
- Polh (DNA polymerase eta): implicated via orthology, IEA based on POLH (Hsa), Polh (Mmu)

Disease: xeroderma pigmentosum variant type
A xeroderma pigmentosum characterized by normal DNA excision repair, but defective postreplication repair that has material basis in mutations in the POLH gene on chromosome 6p21.1.
Identifier: DOID:0110847
Synonyms: Photosensitivity with defective DNA synthesis; Xeroderma pigmentosum with normal DNA repair rates; XPV
Parent terms: is a xeroderma pigmentosum
